Organism: Homo sapiens
Source: ChEA3, ARCHS4 co-expression library
Content: the 300 genes whose expression follows the factor's most closely across public RNA-seq samples

Co-expressed genes (300):
COL8A2, GATA3, PEG10, CACNG4, SBK1, GFRA1, COL4A3, MGARP, IQANK1, MYOC, STARD10, SLC4A11, GAP43, CELSR2, IRX5, PBX1, NSG2, DPYSL5, FOXA1, HCAR1, BCAS3, TPSG1, RERG, NCAM1, IGSF3,
DDR1, DRAXIN, SLC39A6, COL4A4, TUBB2B, TLCD3B, SULF2, SPDEF, CACNA1H, CA12, AUTS2, DPYSL3, BASP1, CA5A, ZNF556, MAPT, ZBTB8B, EBF3, STMN2, SEPTIN3, BMP7, LMX1A, HID1, SLC9A4, BCAS4,
CELF4, RPS6KB1, GREB1, TSLIG3C, SYT13, TUBA1A, PAK4, FAM221A, HERC2P5, TBC1D9, ZNF713, ZNF793, HERC2P8, PCDHGB6, PLXNA3, KRT8, PLEKHH3, MLPH, ZBTB8A, CDON, TRIM67, GPC2, CRMP1, TRIM37, CAMSAP3,
PRSS27, GTF2IRD2, MAP6, IRX3, SPIRE2, BCAM, MTND4P30, DISP2, ATP9A, FBXL18, ST8SIA2, ACBD7, MARCKSL1, KCTD19, MSN, ESR1, TCF23, PLPPR3, TLN1, PBX3, NMNAT1, IRGQ, XKR4, ZNF445, CYB561,
TLCD2, NKAIN1, TMEFF1, CACNB3, DENND2A, MORN3, NPFFR1, GPR173, CHST6, B4GALNT4, GRIN2D, CELSR1, ZDHHC24, TMEM105, ZNF554, ZNF8, SCN3B, PKD1L2, ELAVL3, ZNF382, SEMA4C, ZNF785, GTF2IRD1, RDH13, PSMD6,
RBBP8NL, MED15P9, TRIM73, WDR1, OR7D2, TMEM132A, TMEM266, STMN4, CARD14, SEZ6L2, EN2, LLGL2, ESRP2, CELF5, DPYSL4, GEMIN6, SPRED3, ZNF70, PSPN, MARVELD3, RHBG, PRR19, IZUMO2, CCNB3P1, SRCIN1,
MRPS17P1, ZNF774, PIK3R3, ELAVL2, MCF2L2, MYT1, CATSPERG, ALDH3B2, CHRNA7, PGM2L1, IGLON5, TUBB3, BRIP1, KIF6, RILPL1, KLHL1, ZNF891, APPBP2, RPS6KL1, METTL2A, PCDHA9, ZNF665, SOX12, KLF13, SLC35E3,
KIR3DX1, ARL10, GRHL2, ARSD, TCTN2, SLC27A5, ZKSCAN3, FAM227A, IFT22, TCEANC2, SMIM14, FUT1, EPN3, NPAS3, ATP1A4, RNF223, DOK7, RUFY3, AP4S1, AFF3, HEATR6, CCDC24, TRPM4, EHBP1L1, PROM2,
VANGL2, ELOCP33, ZNF703, XBP1, TMEM178B, FAM171A2, ZNF726, PCDHA4, RGMA, PAK3, FGF10, TMEM150C, ANKRD30A, FRMPD1, CLN3, COX6C, TERB1, KIAA1549, CPAMD8, ZNF843, GFOD2, EXD3, IHO1, NREP, BTBD7P1,
ZNF674, ADGRL1, SLC25A16, PCDHB13, OLA1P2, RNFT2, LINC02210, LRRC57, PCGF2, FOXP2, TTC3, ANXA11, ATCAY, ZNF716, RPS6P20, ZFHX4, ARHGEF2, NSG1, PROSER3, PCDHGA6, OR7E94P, CELF3, EMP2, C5AR2, DAND5,
TINCR, GLRA3, NCOA3, MANSC1, ZNF506, NDNF, GALNT6, SCUBE2, CACNG8, KCNG4, CDH1, RBM22P2, CNTN2, ADGRD2, SLC4A8, TMEM64, APC2, XPNPEP3, PDE4C, EFHD1, SPTSSB, NOVA1, DLG5, SLC17A6, TFAP2B,
OAZ1, ADCY1, DCLK1, LRRC36, OPA3, TMEM192, POU3F4, PALM2AKAP2, MOGAT3, TPD52L1, MYO5C, SPACA6, ZNF490, ABI2, RPS6KA5, KRT42P, PRR23C, STMND1, GSE1, ZIC1, TSGA13, TMEM116, ZNF618, KIF21B, MAPKAPK5

Transcription factor: LMX1B (LIM homeobox transcription factor 1 beta)
